serous secreting cell of bronchus submucosal gland, lung
Homo sapiens, Human Reference Atlas ASCT+B tables

Located in: submucosal gland acinus
Organ: lung

Gene markers (9):
- CDH1 (cadherin 1)
- ELF3 (E74 like ETS transcription factor 3)
- EPCAM (epithelial cell adhesion molecule)
- FXYD3 (FXYD domain containing ion transport regulator 3)
- LPO (lactoperoxidase)
- LTF (lactotransferrin)
- LYZ (lysozyme)
- PIGR (polymeric immunoglobulin receptor)
- TSPAN1 (tetraspanin 1)

Protein markers (2):
LYZ, LTF
